Disease: retinitis pigmentosa 49
Species: Xenopus laevis
Database: Alliance of Genome Resources disease annotations
Description: A retinitis pigmentosa that has material basis in mutation in the CNGA1 gene on chromosome 4p12.
Identifier: DOID:0110377
Synonyms: CNGA1-RELATED RETINOPATHY; progressive retinal atrophy, CNGA1-related; progressive retinal atrophy, due to CNGA1; RP49
Parent terms: is a retinitis pigmentosa
Evidence codes: IEA electronic annotation

Associated genes (2):
- cnga1.S (cyclic nucleotide gated channel alpha 1 S homeolog): implicated via orthology, IEA based on CNGA1 (Hsa)
- cnga1.L (cyclic nucleotide gated channel alpha 1 L homeolog): implicated via orthology, IEA based on CNGA1 (Hsa)
